GO term: negative regulation of ruffle assembly
Species: Xenopus tropicalis
Database: Gene Ontology annotations
Description: Any process that stops, prevents or reduces the frequency, rate or extent of ruffle assembly.
Identifier: GO:1900028
Synonyms: down regulation of membrane ruffle formation; down regulation of membrane ruffling; negative regulation of membrane ruffle formation; negative regulation of membrane ruffling
Parent terms: is a negative regulation of plasma membrane bounded cell projection assembly; is a regulation of ruffle assembly
Regulates: negatively regulates ruffle assembly
Aspect: biological process
Evidence codes: IBA biological aspect of ancestor

Genes annotated directly (1):
- arhgap24 (Rho GTPase activating protein 24): involved in, IBA
